# neurotrophin binding

Organism: Macaca mulatta
Source: Gene Ontology annotations
Aspect: molecular function
Evidence codes: IBA biological aspect of ancestor; IEA electronic annotation

Binding to a neurotrophin, any of a family of growth factors that prevent apoptosis in neurons and promote nerve growth.

Genes annotated directly (3):
- NTRK1 (neurotrophic receptor tyrosine kinase 1): enables, IBA
- NTRK2 (neurotrophic receptor tyrosine kinase 2): enables, IEA
- NTRK3 (neurotrophic receptor tyrosine kinase 3): enables, IBA

Further genes annotated to more specific terms (5):
- FSTL4 (follistatin like 4)
- FURIN (furin, paired basic amino acid cleaving enzyme)
- NGFR (nerve growth factor receptor)
- SNRPA1 (small nuclear ribonucleoprotein polypeptide A')
- SORT1 (sortilin 1)

Identifier: GO:0043121
Synonyms: neurotrophic factor binding
Parent terms: is a growth factor binding
Child terms with annotated genes: brain-derived neurotrophic factor binding (2); nerve growth factor binding (5)
